Phenotype: ventriculo bulbo valve
Species: Danio rerio
Database: ZFIN single-gene phenotypes, by affected structure or process
Description: A heart valve located between the ventricle and bulbus arteriosus.
Identifier: ZFA:0001375
Synonyms: bulboventricular valve
Parent terms: is a heart valve; part of cardiac ventricle; part of bulbus arteriosus
Aspect: zebrafish anatomy

Genes whose perturbation gives this phenotype (8):
- hoxb1b (homeobox B1b): (shape) AB + MO3-hoxb1b ZDB-PUB-230322-33; (increased size) AB + MO3-hoxb1b ZDB-PUB-230322-33
- gata1a (GATA binding protein 1a): (malformed) gata1a<m651/m651> ZDB-PUB-190917-1
- klf2a (KLF transcription factor 2a): (Notch signaling involved in heart development decreased process quality) klf2a<ig4/ig4>; um14Tg ZDB-PUB-190917-1; (posterior region decreased amount) klf2a<ig4/ig4>; um14Tg ZDB-PUB-190917-1
- yap1 (Yes1 associated transcriptional regulator): (malformed) yap1<fu48/fu48> ZDB-PUB-190917-1
- hoxa1a (homeobox A1a): (increased size) AB + MO1-hoxa1a ZDB-PUB-230322-33; (shape) AB + MO1-hoxa1a ZDB-PUB-230322-33
- rad21a (RAD21 cohesin complex component a): (decreased size) c262Tg + MO2-rad21a ZDB-PUB-151001-6; (aplastic) c262Tg + MO2-rad21a ZDB-PUB-151001-6
- piezo2a (piezo-type mechanosensitive ion channel component 2a): (malformed) WT + MO1-piezo2a ZDB-PUB-200422-37
- notch1b (notch receptor 1b): (malformed) notch1b<sa11236/sa11236>; y173Tg; zf495Tg ZDB-PUB-190917-1; (malformed) notch1b<sa11236/sa11236> ZDB-PUB-200422-37
